# holocytochrome-c synthase activity

Organism: Saccharomyces cerevisiae S288C
Source: Gene Ontology annotations
Aspect: molecular function
Evidence codes: IBA biological aspect of ancestor; IDA direct assay; IEA electronic annotation; IMP mutant phenotype

Catalysis of the reaction: holocytochrome c = apocytochrome c + heme.

Genes annotated directly (2):
- CYT2 (cytochrome c1 heme lyase CYT2): enables, IMP PMID:1499554; IEA; IBA
- CYC3 (holocytochrome c synthase CYC3): enables, IDA PMID:3034577; IEA; IBA

Identifier: GO:0004408
Parent terms: is a carbon-sulfur lyase activity; is a catalytic activity, acting on a protein
